Set: BL3131 (PPP2CB)
Species: Homo sapiens
Database: Harmonizome dataset NURSA Protein Complexes
Set type: protein complex
Association: protein-protein complex associations by identification of protein in complex recovered using IP-MS
Measurement: protein complex by immuno-precipitation followed by mass spectrometry

Genes (366):
IPO5, EIF4G1, ACLY, IQGAP1, HNRNPR, GANAB, DSP, PLA2G4A, XRCC5, YWHAZ, HYOU1, HSPA5, NOLC1, CPSF6, NUCLEOLIN, MGA, NUMA1, CUL2, PARP1, TUBB6, EEF1A1, DIAPH1, ANLN, SF3B1, PKP1,
AHNAK, TRIM28, RAN, HNRNPL, ANP32A, SQSTM1, PATL1, SARNP, UTP20, CHD4, TPR, TOP2B, PCNA, ANXA1, HNRNPA1, PPP4R1, PKM, PUF60, ACTN4, PGAM1, DNAJA1, CLTC, EZR, FTH1, FAT1,
ARL1, HSP90AB1, SF3B3, SMC1A, ACTN3, CALML5, LDHA, DDX39A, MACF1, SUPT16H, TARDBP, PRPF19, GCN1, HRNR, CARD14, EPRS1, PSPC1, CCAR2, CLHC1, RPL23A, CCT4, MAP2K2, CSTA, HNRNPF, MSH2,
ALYREF, NIBAN2, HNRNPA2B1, SEPTIN2, IGFBP3, ABCF1, WIPF2, ENO1, UBE2Z, H2BC10, EIF2S1, VCL, PFKP, MVP, API5, XPO1, PPP4R2, EIF5B, HLTF, EEF1G, DNM2, VARS1, MTHFD1, SEPTIN9, MSH6,
RPA1, PPP4R3B, ALDOA, EEF1A2, PCDH19, SOS2, DDX46, PCBP1, SPTBN1, NELFCD, FASN, PPP2CB, FLNB, GTF2I, DNM1L, RPS3A, CNOT1, PRDX2, EIF4A2, HNRNPA3, KARS1, EIF4A3, TMEM108, KIFC1, RPS3,
COPZ1, ACTA1, DDX50, B3GLCT, FUS, PRPF8, DHX9, CCAR1, PPIA, SMARCAD1, TKT, GIT1, HSP90AA1, TSEN2, LAMA4, SOD1, EIF4A1, NUDC, HNRNPK, CEP290, ARMC7, DDX21, PPP2CA, NPM1, SLC4A4,
YWHAE, CKAP5, HNRNPD, VIM, ACTL6A, LYZ, SNRNP200, DDX3X, CCT8, PPP4C, SMARCC2, SNRPB2, EXOSC10, LDHB, PIK3CD, LARS1, XRCC6, COPA, PRKDC, CSE1L, LOC100132686, MARS1, FHL3, EPPK1, PPP2R1B,
UBA1, ANXA2, NELFB, WASL, ASNS, QTRT2, HSPA1L, DDB1, RACGAP1, RPS27A, H2AC8, COPG1, HSPB1, U2AF2, EIF3L, FHL2, UBE2M, PCMT1, EIF4ENIF1, CCT5, TARS1, EEF1B2P3, RPL7A, PHGDH, HNRNPA0,
VCP, SF3B2, IARS1, TOP1, PCBP2, GIT2, FLG2, KHSRP, RPLP0, ARHGEF6, CLTCL1, CLIC1, KPNB1, TUBB, C4B, RPL11, MAP6, TAF15, CCT7, TUBB7P, RFC1, PRDX1, FUBP1, RAD50, TRPM3,
TUBA1C, RUVBL1, DDX5, LMNA, HSPA1B, MATR3, PDS5A, INTS1, SF3A1, YWHAB, RPL8, TUBB2A, SET, HMGCS1, GATAD2A, PPP2R3B, ACTG1, HDAC1, JUP, SMC3, CDC5L, PRPF6, USP39, EFTUD2, HDLBP,
RAB34, CCDC6, HSPA8, ACTB, SERPINB3, CLASP1, YWHAG, ACTG2, TOP2A, HSPA2, OSBPL3, HCFC1, GPI, HNRNPAB, GTF2H1, U2AF1, CTNND1, PGK1, TLN1, MAP2K1, DDX17, EIF4H, KIF23, RPS8, TCOF1,
KIF11, MYO5B, FEN1, TUBA1B, GARS1, KPNA1, HSP90B1, UBA5, CCT3, DSG1, DCD, CCT2, GAPDH, PDCD6IP, TUBAL3, LRRFIP1, CYFIP1, PAPSS2, TCP1, TRIM21, MTA2, NDRG1, SMC4, SPTAN1, IGBP1,
ZBTB40, FKBP15, SMC2, CBR1, GTF3C1, SEPTIN7, DDX19A, CCT6A, OXSR1, HSPA6, PPP1CC, CAD, MTA3, PTBP1, HELLS, RFC2, PPP4R3A, RFC4, EEF2, CLASP2, DDX3Y, CFL1, MLH1, WRNIP1, EIF3CL,
NACA, TRIP13, RPA2, TPI1, DCAF4, LRRC10, HSPA4, EEF1D, LRRC40, SART1, HNRNPU, BTNL8, RARS1, ARHGEF7, DDX23, CSF1R, RFPL4A, FLNA, SFPQ, CAND1, DYNC1H1, ZRANB3, EIF3H, MAGED2, RIF1,
KLHL12, NONO, PPP2R1A, TUBB4B, AHSA1, TUBB3, HSPD1, GATAD2B, HDAC2, CDH2, TUBA4A, ELOC, RUVBL2, ACTC1, SRP14, TUBA3E
